microRNA set: sperm capacitation (GO:0048240)
Species: Mus musculus
Database: miEAA, GO Annotations indirect mature

microRNAs (3):
mmu-miR-301b-3p, mmu-miR-362-5p, mmu-miR-541-5p
